Organism: Homo sapiens
Source: Harmonizome dataset GO Molecular Function Annotations 2025
Set type: molecular function
Association: gene-molecular function associations from curated gene annotations
Measurement: association by literature curation

Genes (59):
ANKH, CDH17, CLCN3, CLCN4, CLCN5, CLCN6, MCU, SLC16A10, SLC16A12, SLC16A2, SLC16A7, SLC17A4, SLC19A1, SLC1A5, SLC20A1, SLC20A2, SLC22A11, SLC22A4, SLC22A6, SLC22A7, SLC22A9, SLC25A15, SLC25A16, SLC25A3, SLC35A1,
SLC35C1, SLC35D1, SLC35D2, SLC35D3, SLC35D4, SLC35E1, SLC35E2B, SLC35E3, SLC35E4, SLC35H1, SLC46A1, SLC46A2, SLC47A1, SLC47A2, SLC4A4, SLC5A12, SLC6A4, SLC7A5, SLC7A8, SLC7A9, SLCO1A2, SLCO1B1, SLCO1B3, SLCO1B3-SLCO1B7, SLCO1C1,
SLCO2A1, SLCO2B1, SLCO3A1, SLCO4A1, SLCO4C1, SLCO5A1, SLCO6A1, UCP2, XPR1

Set: secondary active transmembrane transporter activity
Catalysis of the transfer of a solute from one side of a membrane to the other, up its concentration gradient. The transporter binds the solute and undergoes a series of conformational changes. Transport works equally well in either direction and is driven by a chemiosmotic source of energy, not direct ATP coupling. Chemiosmotic sources of energy include uniport, symport or antiport. (Gene Ontology, GO_0015291)
Link: http://amigo.geneontology.org/amigo/term/GO:0015291
